Organism: Sulfolobus acidocaldarius DSM 639
Source: iModulonDB, dataset modulome
Method: independent component analysis of an RNA expression compendium
Expression variance explained: 0.78%

Member genes:
- Saci_0360 (SACI_RS01760): hypothetical protein
- SACI_RS03460: hypothetical protein
- SACI_RS11580: integrase [Function unknown]
- SACI_RS11590: hypothetical protein
- SACI_RS11630: integrase [Function unknown]
- uvsE (SACI_RS05225): UV DNA damage repair endonuclease UvsE [Replication, recombination and repair]
- SACI_RS11845: molybdopterin-dependent oxidoreductase
- phrA (SACI_RS05850): deoxyribodipyrimidine photo-lyase [Replication, recombination and repair]
- SACI_RS06010: hypothetical protein
- folE (SACI_RS07065): GTP cyclohydrolase I FolE [Coenzyme transport and metabolism]
- upsA (SACI_RS07140): hypothetical protein
- Saci_1707 (SACI_RS08155): extracellular solute-binding protein [Inorganic ion transport and metabolism]
- carA2 (SACI_RS08275): NAD(P)/FAD-dependent oxidoreductase [Secondary metabolites biosynthesis, transport, and catabolism]
- crtB (SACI_RS08280): beta-carotene biosynthesis CrtB
- crtZ (SACI_RS08285): squalene/phytoene synthase, beta-carotene biosynthesis CrtZ [Lipid transport and metabolism]
- Saci_1735 (SACI_RS08290): lycopene cyclase domain-containing protein
- Saci_1736 (SACI_RS08295): hypothetical protein
- COQ5_4 (SACI_RS08455): class I SAM-dependent methyltransferase [Function unknown]
- Saci_1845 (SACI_RS08850): hypothetical protein
- SACI_RS09075: hypothetical protein
- Saci_1933 (SACI_RS09325): hypothetical protein
- glpF (SACI_RS09835): aquaporin [Carbohydrate transport and metabolism]
- Saci_2065 (SACI_RS09985): hypothetical protein
- Saci_2070 (SACI_RS10010): hypothetical protein
- SACI_RS11760: quinol oxidase subunit 2 [Energy production and conversion]
- Saci_2099 (SACI_RS10145): hypothetical protein
- Saci_2194 (SACI_RS10605): hypothetical protein
- Saci_2280 (SACI_RS11030): hypothetical protein

iModulon: carotenoid iModulon
Category: Other Functional
